Organism: Homo sapiens
Source: KEA3, prePPI library
Content: binding partners predicted by PrePPI

Interacting proteins (557):
AATF, ABL1, ABL2, ACVR1, ACVR1C, ACVR2B, ADD2, ADRB2, AKT1, AKT2, ALK, AMHR2, ANAPC2, ANLN, APC, APP, ASPM, ASZ1, ATM, ATRIP, AURKA, AURKAIP1, AURKB, BARD1, BCCIP,
BCL2, BCR, BIRC5, BLK, BLM, BMP7, BMPR2, BMX, BOP1, BORA, BRAF, BRCA1, BRCA2, BRIP1, BRSK1, BRSK2, BTK, BUB1, BUB1B, CABLES1, CABLES2, CALR, CAMK1, CAMK1G, CAMK2A,
CAMK2B, CAMK2G, CAMKK1, CAMKK2, CAMKV, CASP3, CCNA1, CCNA2, CCNB1, CCNB2, CCND1, CCND2, CCND3, CCNE1, CCNE2, CCNF, CCNG1, CCNK, CCNT1, CCNT2, CCNY, CD28, CD2AP, CDC16, CDC20,
CDC23, CDC25A, CDC25B, CDC25C, CDC37, CDC42BPG, CDC45, CDC6, CDC7, CDCA2, CDCA3, CDCA5, CDCA8, CDK1, CDK10, CDK11A, CDK11B, CDK13, CDK14, CDK18, CDK2, CDK3, CDK4, CDK5, CDK5R1,
CDK5R2, CDK6, CDK7, CDK8, CDK9, CDKL2, CDKN1A, CDKN1B, CDKN2A, CDKN2B, CDKN2C, CDKN2D, CDKN3, CDT1, CENPA, CENPE, CENPF, CEP72, CETN2, CGREF1, CHEK1, CHEK2, CHUK, CIT, CKAP5,
CKS1B, CKS2, CLK2, CLSPN, CLTC, CPEB1, CREBBP, CSK, CSNK1A1, CSNK1A1L, CSNK1E, CSNK1G1, CSNK1G2, CSNK2A1, CSNK2A2, CSNK2A3, CTNNB1, CUL1, CUL3, CUL4A, CUL5, DAPK1, DAPK2, DAPK3, DAZAP1,
DCLK1, DCLK2, DDR1, DDR2, DDX11, DGKZ, DHX37, DLG1, DLGAP5, DNMT1, DNMT3B, DRD3, DSN1, DTL, DYRK1A, DYRK1B, E2F1, E2F2, ECSIT, EDN3, EGFR, EIF4EBP1, ELAVL1, EP300, EPHA10,
EPHA8, EPHB2, ERBB2, ERBB3, ERCC6L, ERN1, ERN2, ESPL1, ESPN, EXO1, FANCA, FANCD2, FANCG, FBXO5, FES, FGFR2, FGFR4, FKBP4, FLT1, FOXM1, FZR1, GAS2L1, GAS2L3, GMNN, GRK2,
GRK5, GRK6, GSK3A, GSK3B, GTF2H1, GTSE1, H2AX, HASPIN, HAUS8, HDAC1, HDAC2, HDAC3, HELLS, HERC2, HEXIM1, HEXIM2, HIPK2, HIPK3, HOXA13, HRAS, HROB, HSP90AA1, HSPA5, IGF1R, IKBKB,
IKBKG, ILF3, ILK, INCENP, INPPL1, INSR, INTS1, IRAK1, IRS1, IRS2, ITK, JAK2, JAK3, KALRN, KIF11, KIF18A, KIF20B, KIF22, KIF23, KIF2C, KIFC1, KIT, KNL1, KNTC1, KPNA2,
KSR1, KSR2, LATS1, LATS2, LCK, LIMK1, LIMK2, LMTK1, LRRK2, LTK, LYN, MACF1, MAD2L1, MAD2L2, MAK, MAP2K1, MAP2K2, MAP2K3, MAP2K6, MAP2K7, MAP3K10, MAP3K11, MAP3K13, MAP3K14, MAP3K15,
MAP3K2, MAP3K20, MAP3K21, MAP3K3, MAP3K4, MAP3K5, MAP3K6, MAP3K7, MAP3K8, MAP3K9, MAP4K1, MAP4K2, MAP4K3, MAP4K5, MAPK1, MAPK10, MAPK11, MAPK12, MAPK14, MAPK15, MAPK3, MAPK4, MAPK7, MAPK8, MAPK9,
MAPKAPK2, MAPKAPK5, MAPRE1, MARK2, MAST1, MAST2, MAST3, MASTL, MATK, MCM2, MCM3, MCM7, MDM2, MELK, MEN1, MKI67, MLLT1, MNAT1, MND1, MOK, MOS, MRE11, MSH6, MTBP, MYC,
MYLK, MYLK2, NBN, NCAPD2, NCAPD3, NCAPG, NCAPH, NCK2, NDC80, NEK2, NEK3, NEK4, NEK6, NEK9, NLK, NOTCH1, NOTCH2, NOTCH3, NOTCH4, NPM1, NRBP1, NUF2, NUMA1, NUP43, NUSAP1,
OIP5, OXSR1, PA2G4, PAK1, PAK2, PAK4, PAK6, PBK, PCLAF, PDPK1, PEBP1, PES1, PFAS, PGAM5, PHIP, PHKG1, PHKG2, PIF1, PIK3R4, PIM1, PIM2, PIM3, PIMREG, PIN1, PINX1,
PKIA, PKIB, PKIG, PKN1, PKN3, PLIN3, PLK1, PLK4, PLS3, PML, PNCK, POLD1, POLE, PPFIA2, PPFIA3, PPFIA4, PPP1CA, PPP5C, PRC1, PRKAA1, PRKACA, PRKACB, PRKACG, PRKAR1B, PRKAR2A,
PRKCA, PRKCB, PRKCD, PRKCE, PRKCI, PRKCQ, PRKCZ, PRKD1, PRKD2, PRKG1, PRKY, PRMT5, PSKH1, PSKH2, PSMC3IP, PSMD1, PSMD10, PSMD4, PSRC1, PTEN, PTK2, PTK2B, PTK7, PTPN11, PTTG1,
RACGAP1, RAD51, RAD54L, RAD9A, RAF1, RBL1, RCC1, RCC2, RCOR1, RECQL4, RET, RFWD3, RHNO1, ROCK2, ROR1, RPA1, RPL24, RPS6KA1, RPS6KA2, RPS6KA3, RPS6KA4, RPS6KA6, RPS6KB1, RPS6KB2, SACK1D,
SART1, SCRIB, SCYL2, SFN, SGK2, SGK3, SGO1, SHC1, SIK1, SKA1, SKA3, SLBP, SLK, SMAD3, SMARCA4, SMC1A, SMC2, SMC3, SMC4, SMG5, SOCS1, SPAG5, SPC24, SPC25, SPDL1,
SPINT2, SPTAN1, SRC, SRPK1, STAT1, STAT5A, STAT5B, STEAP3, STK11, STK17B, STK25, STK3, STK38, STK38L, STK4, STMN1, STRADA, SYK, TACC3, TAOK2, TBCK, TCF3, TERF1, TERF2, TEX14,
TFAP4, TGFBR1, TGFBR2, TGOLN2, THOC2, TICRR, TIMELESS, TIPIN, TLK2, TMEM216, TNF, TNK2, TONSL, TOP2A, TP53, TPR, TPX2, TRAF2, TRAF4, TRAF6, TRIB1, TRIB2, TRIB3, TRIM28, TRIP13,
TSC2, TSSK2, TTBK1, TTBK2, TTK, TUBB, TUBG1, UBD, UBE2C, UBE2I, UBE2S, UBR2, UHMK1, USP39, VAV2, VAV3, VCP, VRK1, VRK3, WEE1, WEE2, WNK3, WRAP53, YWHAB, YWHAE,
YWHAG, YWHAH, YWHAQ, YWHAZ, ZAP70, ZWINT, ZZEF1

Kinase: PKMYT1 (protein kinase, membrane associated tyrosine/threonine 1)
